Organism: Homo sapiens
Source: ChEA3 tissue library, adipose
Content: genes co-expressed with the factor in samples of this tissue

Co-expressed genes (300):
ZNF786, CDKL4, B3GALT1, AC004076.9, RP11-234A1.1, ARGFXP1, EEF1A1P25, STPG2, STXBP4, RPS7P1, ATP2C2, PSMC1P2, COL19A1, LRRC19, PLD5, ZNF285, OTUD4P1, EEF1A1P33, BCORP1, RP11-680E19.1, C10orf67, RP1-179N16.3, CTD-2017C7.3, RPL7P21, GJA1P1,
RPS13P2, CRB1, TPI1P1, NUCLEOLINP1, RP11-756P10.3, RP11-101E3.5, KRT18P5, FTH1P11, RP11-571F15.3, MTCO3P11, LPAR3, BEND3, RP11-553P9.1, FAM74A4, BRD7P1, MIP, RP11-451G4.2, OPRK1, SMIM18, TUBBP1, TAS2R3, AKNAD1, RP11-548H18.2, NEUROD1, RPS4XP13,
RPL7P10, RP11-694O4.1, CYP51A1P2, IL1RAPL1, TAGLN2P1, RP3-347M6.2, RP11-567O18.1, MEIOSIN, RP11-603J24.7, RPL6P2, RP11-109N23.5, ABC13-47656900H15.1, RP11-179A10.2, SERBP1P5, RP11-525E9.1, RP11-484L7.1, UBTFL11, AP000357.4, AC138517.6, UBE2V1P9, AC140076.1, OR7E55P, PTGES3P3, RP4-673D20.6, MTRF1LP2,
NRBF2P5, MDGA2, RP11-423E7.1, THRAP3P1, HTATSF1P1, RP5-928E24.4, RP11-349G13.3, CTB-60B18.10, CCNL2P1, PRAMEF17, HMGN1P30, RP11-375N9.2, EEF1A1P31, KB-1980E6.2, KRTAP5-4, Z69890.1, OR7E21P, TNRC18P3, OR4F6, OR7E148P, MKI67P1, DNAJC19P1, STK33P1, RP11-159K7.1, NKX3-1,
YBX2P1, CH507-42P11.1, PHF5AP1, CBX1P2, DAW1, SLC35G3, TBC1D3JP, RP11-72K17.1, SEC63P2, EPHX4, SLC13A1, RP3-455H14.1, ABC7-42418200C9.1, NOL4, LIN52, RP11-356C4.6, AC008686.1, TUBBP2, AOC1, RP11-47F1.1, CFAP107, NIFKP4, ZNF876P, UNC93B3, WI2-89927D4.1,
TAT, AC009948.7, BPNT1, AANAT, RP11-542C16.2, USP27X, AC005752.10, CENPUP2, LINC00431, TATDN2P3, RP11-820K3.2, ZNF492, SUGT1P1, GBA3, DR1, GDAP1L1, CA14, POU2F3, AC002429.5, OR7E126P, FTOP1, MGA, SERAC1, FTH1P7, AP004289.2,
AC083899.1, AKAP3, RBMXP4, RBFOX3, RGS9, TTC39C, AGBL2, NR6A1, RP1-34L19.1, PRKCZ, SERPIND1, NLGN3, TPT1P4, KCTD9P1, PEAK3, SLC18A1, RNASEH1, ATP8A2, XKR4, RBM22P2, AC074141.3, ZNF200, TNIP3, AICDA, FBXO21,
BEND2, GP1BA, HNF4A, MMACHC, LCA5L, WBP2NL, MIX23, TMEM121B, LAMB4, HDAC1P2, SUCLG2P4, DSTNP1, CTD-2521M24.13, RP1-296G17.3, FAM186B, TNFSF15, SYCP3, MKRN9P, ALG1L1P, TTC5, NFE2L3P1, ENO4, TTC39B, ZNF546, HMGN2P3,
MTRNR2L7, AGAP14P, TPH1, RPL7P9, SULT1A1, TMEM239, DNAAF19, GPATCH2, SLC30A7, HSPA1B, FBXO24, CNOT9, CCNB3P1, EEF1A1P11, MARVELD2, EIF4EP2, MIA2, MIMS1, METTL16, CTD-2370N5.3, BIRC7, METTL2A, PPIL6, STAG2, VDAC1P8,
ETFBKMT, DPP6, CACNA1E, EFR3B, LSM11, ADD2, RP11-15G8.1, CDKL1, WDR36, KCTD4, VMAC, PRKAA2, EMC3-AS1, INTS6, RSRC1, DPY19L2P3, PSMC1P10, TBC1D7, GLMN, GPM6A, RNF39, PABPC1L2A, CACNA1A, DLGAP1, RNASEH2B,
ARHGAP44, ZNF317, CEP97, CACNB2, SLC25A48, DYNLT2, STK31, BTBD9, PGBD4, RP11-44F14.1, SLC36A2, FGF8, DCUN1D3, CD3G, LRRC37A, CCR4, MSX1, WDR12, CFAP157, SAMD12, SLX4IP, ZNF280B, CYP2G1P, SLC60A2P1, KIF3B,
PABPC1P4, SLC26A4, DPF3, AUNIP, ZSWIM1, ALG14, LANCL3, BROX, DCLRE1C, CSPG5, CADPS, C17orf67, POLR1C, CYCSP35, AC012454.4, PALS2, EMX2, KCNJ3, PPM1N, MED19, HACE1, GRIN2A, VRK3, B3GAT2, STRIP2

Transcription factor: ZNF625 (zinc finger protein 625)
